microRNA set: OR6B1
Species: Homo sapiens
Database: miEAA, miRTarBase mature

microRNAs (1):
- hsa-miR-335-5p
